polycythemia vera
Xenopus tropicalis, Alliance of Genome Resources disease annotations

A myeloproliferative neoplasm characterized by erythroid hyperplasia, myeloid leukocytosis, thrombocytosis, and splenomegaly.

Identifier: DOID:8997
Synonyms: ACQUIRED POLYCYTHEMIA VERA; chronic erythremia; erythremia; erythremias; Osler-Vaquez disease; Osler-Vaquez syndrome
Parent terms: is a primary polycythemia; is a leukemia; is a myeloproliferative neoplasm
Evidence codes: IEA electronic annotation

Associated genes (34):
- azgp1 (provisional) (alpha-2-glycoprotein 1, zinc-binding (provisional)): implicated via orthology, IEA based on HFE (Hsa)
- bcl2l1 (BCL2 like 1): marker via orthology, IEA based on BCL2L1 (Hsa)
- cd36 (CD36 molecule (CD36 blood group)): marker via orthology, IEA based on CD36 (Hsa)
- cd36l (CD36 molecule (thrombospondin receptor)-like): marker via orthology, IEA based on CD36 (Hsa)
- epor (erythropoietin receptor): marker via orthology, IEA based on EPOR (Hsa)
- gsr (glutathione reductase): marker via orthology, IEA based on GSR (Hsa)
- gstm1 (glutathione S-transferase mu 1): implicated via orthology, IEA based on GSTM1 (Hsa)
- jak2 (Janus kinase 2 (a protein tyrosine kinase)): implicated via orthology, IEA based on JAK2 (Hsa), Jak2 (Mmu)
- LOC100490728 (major histocompatibility complex class I-related gene protein-like): implicated via orthology, IEA based on HFE (Hsa)
- mhc1-uaa (major histocompatibility complex, class I, UA alpha chain): implicated via orthology, IEA based on HFE (Hsa)
- mhc1-uba1.2 (major histocompatibility complex, class 1, UB alpha chain, subfamily 1, member 2): implicated via orthology, IEA based on HFE (Hsa)
- mhc1-uba12 (major histocompatibility complex, class 1, UB alpha chain, subfamily 12): implicated via orthology, IEA based on HFE (Hsa)
- mhc1-uba13 (major histocompatibility complex, class 1, UB alpha chain, subfamily 13, member 1): implicated via orthology, IEA based on HFE (Hsa)
- mhc1-uba13.2 (major histocompatibility complex, class 1, UB alpha chain, subfamily 13, member 2): implicated via orthology, IEA based on HFE (Hsa)
- mhc1-uba13.3 (major histocompatibility complex, class 1, UB alpha chain, subfamily 13, member 3): implicated via orthology, IEA based on HFE (Hsa)
- mhc1-uba13.4 (major histocompatibility complex, class 1, UB alpha chain, subfamily 13, member 4): implicated via orthology, IEA based on HFE (Hsa)
- mhc1-uba14 (major histocompatibility complex, class 1, UB alpha chain, subfamily 14): implicated via orthology, IEA based on HFE (Hsa)
- mhc1-uba15 (major histocompatibility complex, class 1, UB alpha chain, subfamily 15): implicated via orthology, IEA based on HFE (Hsa)
- mhc1-uba16 (major histocompatibility complex, class 1, UB alpha chain, subfamily 16, member 1): implicated via orthology, IEA based on HFE (Hsa)
- mhc1-uba16.2 (major histocompatibility complex, class 1, UB alpha chain, subfamily 16 member 2): implicated via orthology, IEA based on HFE (Hsa)
- mhc1-uba16.3 (major histocompatibility complex, class 1, UB alpha chain, subfamily 16, member 3): implicated via orthology, IEA based on HFE (Hsa)
- mhc1-uba2.2 (major histocompatibility complex, class 1, UB alpha chain, subfamily 2, member 2): implicated via orthology, IEA based on HFE (Hsa)
- mhc1-uba4 (major histocompatibility complex, class 1, UB alpha chain, subfamily 4): implicated via orthology, IEA based on HFE (Hsa)
- mhc1-uba5 (major histocompatibility complex, class 1, UB alpha chain, subfamily 5): implicated via orthology, IEA based on HFE (Hsa)
- mhc1-uba6 (major histocompatibility complex, class 1, UB alpha chain, subfamily 6, member 1): implicated via orthology, IEA based on HFE (Hsa)
- mhc1-uba7.2 (major histocompatibility complex, class 1, UB alpha chain, subfamily 7, member 2): implicated via orthology, IEA based on HFE (Hsa)
- mhc1-uba7.3 (major histocompatibility complex, class 1, UB alpha chain, subfamily 7, member 3): implicated via orthology, IEA based on HFE (Hsa)
- mhc1-uba7.4 (major histocompatibility complex, class 1, UB alpha chain, subfamily 7, member 4): implicated via orthology, IEA based on HFE (Hsa)
- mhc1-uba7.5 (major histocompatibility complex, class 1, UB alpha chain, subfamily 7, member 5): implicated via orthology, IEA based on HFE (Hsa)
- mhc1-uba7.6 (major histocompatibility complex, class 1, UB alpha chain, subfamily 7, member 6): implicated via orthology, IEA based on HFE (Hsa)
- mhc1-uca (major histocompatibility complex, class 1, UC alpha chain): implicated via orthology, IEA based on HFE (Hsa)
- mhc1-uda (major histocompatibility complex, class 1, UD alpha chain): implicated via orthology, IEA based on HFE (Hsa)
- mr1l (major histocompatibility complex, class I-related like): implicated via orthology, IEA based on HFE (Hsa)
- prtn3 (proteinase 3): marker via orthology, IEA based on ELANE (Hsa) | implicated via orthology, IEA based on Elane (Rno)
